Gene list: Pseudohypoaldosteronism
Species: Homo sapiens
Database: Enrichr library GeDiPNet 2023
Set type: genes associated with a disease
Resource: http://gedipnet.bicnirrh.res.in/

Genes (12):
COA3 CUL3 GNAS GNAS-AS1 KLHL3 NR3C2 SCNN1A SCNN1B SCNN1G STX16 WNK1 WNK4
